Organism: Homo sapiens
Source: Harmonizome dataset TISSUES Experimental Tissue Protein Expression Evidence Scores
Set type: tissue
Association: protein-tissue associations by integrating evidence from experimental studies
Measurement: association by data aggregation

Genes (136):
- RPS3A (ribosomal protein S3A)
- NPM1 (nucleophosmin 1)
- RPL41 (ribosomal protein L41)
- SARAF (store-operated calcium entry associated regulatory factor)
- TARP (TCR gamma alternate reading frame protein)
- TMA7 (translation machinery associated 7 homolog)
- ARHGDIB (Rho GDP dissociation inhibitor beta)
- RPL36A (ribosomal protein L36a)
- EEF2 (eukaryotic translation elongation factor 2)
- RPS13 (ribosomal protein S13)
- RPS11 (ribosomal protein S11)
- RPS16 (ribosomal protein S16)
- RPS15 (ribosomal protein S15)
- RPS14 (ribosomal protein S14)
- RPS19 (ribosomal protein S19)
- RPS15A (ribosomal protein S15a)
- JUND (JunD proto-oncogene, AP-1 transcription factor subunit)
- KIF23 (kinesin family member 23)
- PFDN5 (prefoldin subunit 5)
- RPL39 (ribosomal protein L39)
- RPL34 (ribosomal protein L34)
- RPL35 (ribosomal protein L35)
- RPL32 (ribosomal protein L32)
- RPL30 (ribosomal protein L30)
- TSC22D3 (TSC22 domain family member 3)
- RPL27A (ribosomal protein L27a)
- RPLP2 (ribosomal protein lateral stalk subunit P2)
- RPLP1 (ribosomal protein lateral stalk subunit P1)
- RPLP0 (ribosomal protein lateral stalk subunit P0)
- NUP210L (nucleoporin 210 like)
- CCL5 (C-C motif chemokine ligand 5)
- RPS18 (ribosomal protein S18)
- PTPRC (protein tyrosine phosphatase receptor type C)
- USP48 (ubiquitin specific peptidase 48)
- RPS7 (ribosomal protein S7)
- RPS6 (ribosomal protein S6)
- RPS5 (ribosomal protein S5)
- RPS3 (ribosomal protein S3)
- RPS9 (ribosomal protein S9)
- RPS8 (ribosomal protein S8)
- RPL28 (ribosomal protein L28)
- RPL24 (ribosomal protein L24)
- RPL27 (ribosomal protein L27)
- RPL23 (ribosomal protein L23)
- DUSP1 (dual specificity phosphatase 1)
- TPT1 (tumor protein, translationally-controlled 1)
- SATB1 (SATB homeobox 1)
- SLC25A6 (solute carrier family 25 member 6)
- HSPA8 (heat shock protein family A (Hsp70) member 8)
- EIF4A2 (eukaryotic translation initiation factor 4A2)
- VIM (vimentin)
- TMSB4XP8 (TMSB4X pseudogene 8)
- RPS26P6 (ribosomal protein S26 pseudogene 6)
- RPL14 (ribosomal protein L14)
- RPL17 (ribosomal protein L17)
- RPL11 (ribosomal protein L11)
- RPL18 (ribosomal protein L18)
- RPL19 (ribosomal protein L19)
- PLEKHA7 (pleckstrin homology domain containing A7)
- FAU (FAU ubiquitin like and ribosomal protein S30 fusion)
- TRIR (telomerase RNA component interacting RNase)
- IL7R (interleukin 7 receptor)
- RPS27A (ribosomal protein S27a)
- RPL10A (ribosomal protein L10a)
- BTG1 (BTG anti-proliferation factor 1)
- RPS29 (ribosomal protein S29)
- TMSB4X (thymosin beta 4 X-linked)
- HNRNPK (heterogeneous nuclear ribonucleoprotein K)
- OAZ1 (ornithine decarboxylase antizyme 1)
- EEF1D (eukaryotic translation elongation factor 1 delta)
- RPL8 (ribosomal protein L8)
- RPL9 (ribosomal protein L9)
- RPL6 (ribosomal protein L6)
- RPL4 (ribosomal protein L4)
- RPL5 (ribosomal protein L5)
- KLF2 (KLF transcription factor 2)
- NOP53 (NOP53 ribosome biogenesis factor)
- RACK1 (receptor for activated C kinase 1)
- RPS28 (ribosomal protein S28)
- RPS21 (ribosomal protein S21)
- RPL17P9 (ribosomal protein L17 pseudogene 9)
- RPL18A (ribosomal protein L18a)
- SNRPD2 (small nuclear ribonucleoprotein D2 polypeptide)
- TRBC1 (T cell receptor beta constant 1)
- TRBC2 (T cell receptor beta constant 2)
- UBA52 (ubiquitin A-52 residue ribosomal protein fusion product 1)
- CNBP (CCHC-type zinc finger nucleic acid binding protein)
- RPL37A (ribosomal protein L37a)
- ANP32B (acidic nuclear phosphoprotein 32 family member B)
- RPS26 (ribosomal protein S26)
- RPS24 (ribosomal protein S24)
- RPS25 (ribosomal protein S25)
- RPS23 (ribosomal protein S23)
- B2M (beta-2-microglobulin)
- TXNIP (thioredoxin interacting protein)
- H3-5 (H3.5 histone)
- EIF3E (eukaryotic translation initiation factor 3 subunit E)
- LONP1 (lon peptidase 1, mitochondrial)
- LCK (LCK proto-oncogene, Src family tyrosine kinase)
- TOMM7 (translocase of outer mitochondrial membrane 7)
- EIF3L (eukaryotic translation initiation factor 3 subunit L)
- LAPTM5 (lysosomal protein transmembrane 5)
- TRGC2 (T cell receptor gamma constant 2)
- RPL35A (ribosomal protein L35a)
- HNRNPH2 (heterogeneous nuclear ribonucleoprotein H2)
- RBFOX2 (RNA binding fox-1 homolog 2)
- CXCR4 (C-X-C motif chemokine receptor 4)
- EEF1B2 (eukaryotic translation elongation factor 1 beta 2)
- RPL37 (ribosomal protein L37)
- UBB (ubiquitin B)
- UBC (ubiquitin C)
- CD52 (CD52 molecule)
- ATP5F1E (ATP synthase F1 subunit epsilon)
- ABHD17A (abhydrolase domain containing 17A, depalmitoylase)
- EIF1 (eukaryotic translation initiation factor 1)
- TMSB10 (thymosin beta 10)
- DDX5 (DEAD-box helicase 5)
- ABHD17AP1 (ABHD17A pseudogene 1)
- MYL6 (myosin light chain 6)
- CD3D (CD3 delta subunit of T-cell receptor complex)
- CORO1A (coronin 1A)
- SF3B1 (splicing factor 3b subunit 1)
- RPL22 (ribosomal protein L22)
- YBX1 (Y-box binding protein 1)
- RPS4Y1 (ribosomal protein S4 Y-linked 1)
- RPL36AL (ribosomal protein L36a like)
- NUCLEOLIN (nucleolin multifunctional protein)
- EIF3F (eukaryotic translation initiation factor 3 subunit F)
- GGACT (gamma-glutamylamine cyclotransferase)
- HLA-E (major histocompatibility complex, class I, E)
- RPL15 (ribosomal protein L15)
- ZRANB2 (zinc finger RANBP2-type containing 2)
- NOSIP (nitric oxide synthase interacting protein)
- S100A4 (S100 calcium binding protein A4)
- DAB1 (DAB adaptor protein 1)
- ATP5F1A (ATP synthase F1 subunit alpha)

Gene list: t-lymphocyte
Any of several lymphocytes (as a helper T cell) that differentiate in the thymus, possess highly specific cell-surface antigen receptors, and include some that control the initiation or suppression of cell-mediated and humoral immunity (as by the regulation of T and B cell maturation and proliferation) and others that lyse antigen-bearing cells. (BRENDA Tissue and Enzyme Source Ontology, BTO_0000782)
